microRNA set: positive regulation of nuclear-transcribed mRNA poly(A) tail shortening
Species: Homo sapiens
Database: miEAA, miRPathDB GO Biological process mature

microRNAs (39):
- hsa-let-7b-5p
- hsa-miR-103a-3p
- hsa-miR-107
- hsa-miR-1207-5p
- hsa-miR-125b-5p
- hsa-miR-148a-3p
- hsa-miR-152-3p
- hsa-miR-15a-5p
- hsa-miR-15b-5p
- hsa-miR-16-5p
- hsa-miR-17-3p
- hsa-miR-195-5p
- hsa-miR-21-5p
- hsa-miR-26a-5p
- hsa-miR-29a-3p
- hsa-miR-32-5p
- hsa-miR-34c-5p
- hsa-miR-3619-3p
- hsa-miR-363-3p
- hsa-miR-367-3p
- hsa-miR-424-5p
- hsa-miR-4464
- hsa-miR-4509
- hsa-miR-4723-5p
- hsa-miR-4756-5p
- hsa-miR-4763-3p
- hsa-miR-4776-5p
- hsa-miR-497-5p
- hsa-miR-505-5p
- hsa-miR-548e-5p
- hsa-miR-590-5p
- hsa-miR-605-3p
- hsa-miR-6804-5p
- hsa-miR-6820-5p
- hsa-miR-6838-5p
- hsa-miR-6870-5p
- hsa-miR-744-5p
- hsa-miR-92a-2-5p
- hsa-miR-99a-5p
